Bromodomain-containing protein 9 (BRD9)
Therapeutic Target Database, literature-reported target

Gene: BRD9
Synonyms: Rhabdomyosarcoma antigen MU-RMS-40.8
Class: Bromodomain
Function: Plays a role in chromatin remodeling and regulation of transcription. Acts as a chromatin reader that recognizes and binds acylated histones: binds histones that are acetylated and/or butyrylated. Component of SWI/SNF chromatin remodeling subcomplex GBAF that carries out key enzymatic activities, changing chromatin structure by altering DNA-histone contacts within a nucleosome in an ATP-dependent manner.

Drugs by highest clinical status
Investigative: I-BRD9 (inhibitor); BI 7273; LP99 (inhibitor)
